GO term: response to cGMP
Species: Macaca mulatta
Database: Gene Ontology annotations
Description: Any process that results in a change in state or activity of a cell or an organism (in terms of movement, secretion, enzyme production, gene expression, etc.) as a result of a cGMP (cyclic GMP, guanosine 3',5'-cyclophosphate) stimulus.
Identifier: GO:0070305
Synonyms: response to 3',5' cGMP; response to 3',5'-cGMP; response to cyclic GMP; response to guanosine 3',5'-cyclophosphate
Parent terms: is a response to purine-containing compound; is a response to organophosphorus; is a response to oxygen-containing compound
Child terms with annotated genes: cellular response to cGMP (6)
Aspect: biological process
Evidence codes: IEA electronic annotation

Genes annotated directly (1):
- TLR7 (toll like receptor 7): involved in, IEA

Further genes annotated to more specific terms (6):
- RAPGEF2 (Rap guanine nucleotide exchange factor 2)
- PDE2A3
- PDE3A (phosphodiesterase 3A)
- HCN4 (hyperpolarization activated cyclic nucleotide gated potassium channel 4)
- NPR2 (natriuretic peptide receptor 2)
- HCN2 (hyperpolarization activated cyclic nucleotide gated potassium and sodium channel 2)
